regulation of purine nucleotide metabolic process
Mus musculus, Gene Ontology annotations

Any process that modulates the frequency, rate or extent of purine nucleotide metabolic process.

Identifier: GO:1900542
Synonyms: regulation of purine nucleotide metabolism
Parent terms: is a regulation of nucleotide metabolic process
Regulates: regulates purine nucleotide metabolic process
Child terms with annotated genes: regulation of purine nucleotide catabolic process (63); regulation of purine nucleotide biosynthetic process (28); negative regulation of purine nucleotide metabolic process (34); positive regulation of purine nucleotide metabolic process (50); regulation of NADP metabolic process (11); regulation of NAD metabolic process (2); regulation of ATP metabolic process (88)
Aspect: biological process
Evidence codes: IBA biological aspect of ancestor; IMP mutant phenotype

Genes annotated directly (1):
- Lacc1 (laccase domain containing 1): involved in, IMP PMID:31978345; IBA

Further genes annotated to more specific terms (100):
Mlst8, Eif6, Trex1, Hdac4, Aldob, Guca1a, Atpsckmt, Nupr1, Slc4a1, Antkmt, Actn3, Bend3, Trim63, Prkag1, App, Bcl2l1, Cbfa2t3, Mtor, Myog, Tmsb4x, Tspo, Zbtb7a, Trem2, Hsd11b1, Fis1,
Ddit4, Ep300, Psen1, Gpd1, Flcn, Prxl2c, Mir1a-2, Il4, Mlxipl, Mtch2, Nqo1, Prkag3, Arl2, Dnajc30, Ogt, Slc4a4, Pfkfb1, Fdx1, Prkaca, Src, P2rx7, Slc2a6, Prkn, Rptor, Me1,
Mir1a-1, Adcy10, Slc25a12, Igf1, Eno1, Prkaa2, Map2k1, Rd3, Esrrb, Zbtb20, Macroh2a1, Git1, Me2, Ins1, Atp5if1, Stat3, Vcp, Arnt, Insr, Hpca, Ncor1, Fbp1, Prkaa1, Tigar, Ppp2ca,
Ppara, Sirt6, Il3, Pid1, Adora2b, Ndufc2, Hif1a, Dnm1l, Trp53, Prkag2, Gapdhs, Hnf1a, Entpd1, Tafazzin, Jmjd8, Uchl1, Parp1, Gck, Ins2, Ier3, Ifng, Ppargc1a, Myc, Htr2a, Sphk2
